microRNA set: GO0043403 skeletal muscle tissue regeneration
Species: Homo sapiens
Database: miEAA, miRWalk GO mature

microRNAs (19):
- hsa-miR-342-3p
- hsa-miR-206
- hsa-miR-331-3p
- hsa-miR-20a-3p
- hsa-miR-375-3p
- hsa-miR-23b-3p
- hsa-miR-124-3p
- hsa-miR-9-5p
- hsa-miR-16-5p
- hsa-let-7b-5p
- hsa-miR-92b-3p
- hsa-miR-1-3p
- hsa-miR-155-5p
- hsa-miR-130b-5p
- hsa-miR-503-5p
- hsa-miR-204-5p
- hsa-miR-122-5p
- hsa-miR-21-5p
- hsa-miR-27b-3p
